# cellular response to leukemia inhibitory factor

Organism: Bos taurus
Source: Gene Ontology annotations
Aspect: biological process
Evidence codes: IEA electronic annotation

Any process that results in a change in state or activity of a cell (in terms of movement, secretion, enzyme production, gene expression, etc.) as a result of a leukemia inhibitory factor stimulus.

Genes annotated directly: involved in, IEA (9):
MIR433, MIR342, MIR431, MIR455, SBNO2, MIR493, MIR224, MIR324, MIR370

Complexes and other annotated entities (9):
- Bta-Mir-493_pre stem-loop: involved in, IEA
- Bta-Mir-455-v2_pre stem-loop: involved in, IEA
- bta-mir-324 (ENSBTAG00000029812.2): involved in, IEA
- PEG11 antisense RNA (PEG11AS): involved in, IEA
- Bta-Mir-324_pre stem-loop: involved in, IEA
- Bta-Mir-224_pre stem-loop: involved in, IEA
- Bta-Mir-433_pre stem-loop: involved in, IEA
- Bta-Mir-342_pre stem-loop: involved in, IEA
- Bta-Mir-455-v1_pre stem-loop: involved in, IEA

Identifier: GO:1990830
Synonyms: cellular response to CDF; cellular response to cholinergic differentiation factor
Parent terms: is a cellular response to cytokine stimulus; is a response to leukemia inhibitory factor
